formation of structure involved in a symbiotic process
Sus scrofa, Gene Ontology annotations

The progression of an organism from an initial condition to a later condition, occurring when the organism is in a symbiotic interaction.

Identifier: GO:0044111
Parent terms: is a biological process involved in interspecies interaction between organisms
Aspect: biological process
Evidence codes: IEA electronic annotation

Genes annotated directly (1):
- NEDD4 (NEDD4 E3 ubiquitin protein ligase): involved in, IEA
